Organism: Arabidopsis thaliana
Source: Gene Ontology annotations
Aspect: biological process
Evidence codes: IBA biological aspect of ancestor; IEA electronic annotation; IMP mutant phenotype

Genes annotated directly (18):
- EMB1270 (Pentatricopeptide repeat (PPR) superfamily protein): acts upstream of or within, IMP PMID:34427970
- RIF10 (polyribonucleotide nucleotidyltransferase): involved in, IMP PMID:12486011
- SVR3 (elongation factor family protein): acts upstream of or within, IMP PMID:21187014
- OTP80 (Tetratricopeptide repeat (TPR)-like superfamily protein): acts upstream of or within, IMP PMID:19934379 | involved in, IEA
- OTP81 (Tetratricopeptide repeat (TPR)-like superfamily protein): acts upstream of or within, IMP PMID:19934379 | involved in, IBA
- AT5G53080 (Tetratricopeptide repeat (TPR)-like superfamily protein): acts upstream of or within, IMP PMID:29140512
- OTP82 (Tetratricopeptide repeat (TPR)-like superfamily protein): acts upstream of or within, IMP PMID:19934379 | involved in, IBA; IEA
- OTP85 (Pentatricopeptide repeat (PPR) superfamily protein): acts upstream of or within, IMP PMID:19934379 | involved in, IBA
- CRR2 (Tetratricopeptide repeat (TPR)-like superfamily protein): acts upstream of or within, IMP PMID:14617084
- AT3G16840 (P-loop containing nucleoside triphosphate hydrolases superfamily protein): involved in, IMP PMID:37310806
- OTP84 (Tetratricopeptide repeat (TPR)-like superfamily protein): acts upstream of or within, IMP PMID:19934379
- AT2G33760 (Pentatricopeptide repeat (PPR) superfamily protein): involved in, IEA
- OTP86 (Tetratricopeptide repeat (TPR)-like superfamily protein): acts upstream of or within, IMP PMID:19934379
- CP33: acts upstream of or within, IMP PMID:27743418
- AT5G66520 (Tetratricopeptide repeat (TPR)-like superfamily protein): involved in, IBA
- AT3G18680 (Amino acid kinase family protein): acts upstream of or within, IMP PMID:30409856 | acts upstream of or within positive effect, IMP PMID:19037728
- AT5G39980 (Tetratricopeptide repeat (TPR)-like superfamily protein): acts upstream of or within, IMP PMID:29053825 | involved in, IBA
- SVR7 (pentatricopeptide (PPR) repeat-containing protein): acts upstream of or within, IMP PMID:23076438

Further genes annotated to more specific terms (13):
- AT5G42310 (Pentatricopeptide repeat (PPR-like) superfamily protein)
- RNEE/G (RNAse E/G-like protein)
- AT2G35130 (Tetratricopeptide repeat (TPR)-like superfamily protein)
- AT5G08720 (polyketide cyclase/dehydrase/lipid transporter)
- EMB2654 (Tetratricopeptide repeat (TPR)-like superfamily protein)
- OTP51 (endonuclease)
- PAC (pale cress protein (PAC))
- RHON1 (Rho termination factor)
- MEE40 (Pentatricopeptide repeat (PPR) superfamily protein)
- EMB2279 (pentatricopeptide (PPR) repeat-containing protein)
- EMB976 (Tetratricopeptide repeat (TPR)-like superfamily protein)
- AT2G31150 (ATP binding / ATPase)
- MRL1 (Pentatricopeptide repeat (PPR) superfamily protein)

GO term: chloroplast RNA processing
The conversion of a primary RNA molecule transcribed from a chloroplast genome into one or more mature RNA molecules.
Identifier: GO:0031425
Parent terms: is a RNA processing
Child terms with annotated genes: chloroplast mRNA processing (13)
